# regulation of filamentous growth of a population of unicellular organisms

Organism: Candida tropicalis MYA-3404
Source: Gene Ontology annotations
Aspect: biological process
Evidence codes: IEA electronic annotation

Any process that modulates the frequency, rate or extent of filamentous growth of a population of unicellular organisms.

Genes annotated directly: acts upstream of or within, IEA (6):
ASG1, CPH1, CTRG_04392, SSK1, TPK1, TPK2

Further genes annotated to more specific terms (155):
HMO1, ERG11, ISW2, TYE7, NGS1, NDT80, CHK1, CTRG_04539, HGC1, SIT4, NIK1, RAS1, STD1, SKN7, NRG1, RGD1, SLN1, ASH1, SSU81, STP1, UME6, MSS11, RAD53, BCR1, OFI1,
CTRG_01992, MYO2, HOG1, SRR1, MCM1, MOB2, ACE2, CZF1, RAP1, CBK1, CTRG_04213, GPI19, MAC1, SUV3, SET3, ZCF39, RFG1, FLO8, ZCF16, CSH3, PGA1, GCN2, HAT2, HOS2, CDC24,
ROB1, CTRG_03419, GDA1, MKC1, CTRG_00522, SRV2, CTRG_05638, SNF1, ZCF5, PPR1, ZCF30, TEA1, ZCF14, SOH1, IPT1, CRZ1, CST20, RFX2, HST7, AFT2, CDC42, ZCF10, HDA1, CDC5, CHS7,
ZCF8, SPT6, SCH9, RAD51, SNT1, SPT3, RGT1, VPS11, AHR1, CLA4, STP2, ZCF27, HAT1, TIP41, HAL9, CLN3, RBD1, TRX1, RTT109, HSL1, ERG1, CPH2, YPT72, CTRG_04279, ZCF17,
CTRG_01548, GLE1, FKH2, RIM8, CTRG_04439, RIM101, ZCF31, TEC1, CCN1, GAL10, RIM20, WOR1, STB5, CTRG_02226, PDE1, PHO81, BMH1, ZCF13, SWI1, CRK1, CTRG_02821, SNF2, LYS14, RAD52, GPA2,
VMA7, ECM22, HAP5, SFL1, SFL2, MYO5, CTRG_05504, WOR2, GPR1, ZCF29, HMS1, MDS3, CTRG_03210, MSB2, SKO1, CYR1, CTRG_00284, DOA1, CEK1, HST3, SNF5, BRG1, TAC1, SEF1, ZCF3,
GRF10, CTA4, HSP90, GCN4, FGR15

Identifier: GO:1900428
Parent terms: is a regulation of filamentous growth
Regulates: regulates filamentous growth of a population of unicellular organisms
Child terms with annotated genes: regulation of growth of unicellular organism as a thread of attached cells (50); negative regulation of filamentous growth of a population of unicellular organisms (53); positive regulation of filamentous growth of a population of unicellular organisms (94); regulation of filamentous growth of a population of unicellular organisms in response to heat (9); regulation of filamentous growth of a population of unicellular organisms in response to starvation (26); regulation of filamentous growth of a population of unicellular organisms in response to chemical stimulus (19); regulation of filamentous growth of a population of unicellular organisms in response to biotic stimulus (66); regulation of filamentous growth of a population of unicellular organisms in response to pH (26)
